# bent cell during G0 to G1 transition

Organism: Schizosaccharomyces pombe
Source: PomBase single-locus phenotype annotations

A cell morphology phenotype in which a cell is bent along the long axis when the cell undergoes transition from G0 phase to G1. In a bent cell, the long axis has one or more angles, rather than following a straight line.

Genes whose perturbation gives this phenotype (1):
- tip1 (CLIP170 family protein Tip1): tip1delta (deletion, microscopy) PMID:11007487

Identifier: FYPO:0005794
Synonyms: bent cell during cell cycle re-entry at G1; bent cell during cell quiescence to G1 transition; bent cell during exit from cell quiescence into G1; bent cell during quiescence to G1 transition; bent cell during recovery from quiescence following G1 arrest; bent cell during recovery from quiescence into G1
Parent terms: is a bent cell
